Gene set: SW780
Species: Homo sapiens
Database: Harmonizome dataset CCLE Cell Line Gene Expression Profiles
Description: disease: transitional cell carcinoma (Cell Line Ontology, CLO_0009199)
Set type: cell line
Association: gene-cell line associations by differential expression of gene across cell lines
Measurement: gene expression by microarray

High expression (254):
UPK1A, PM20D1, SNX31, PPP1R37, FER1L4, LOC284379, REN, GKN1, ALDH1L1, GPR78, BCAT2, PHLDB3, IGFL1, LOC90834, PHF2P1, THADA, CPZ, SLC16A5, CYP4V2, AADAC, PABPC1L, CLCA4, TMPRSS4, GSTM4, KPTN,
SPMIP8, ZNF175, CLASRP, DMWD, RHBG, ZNF600, CDAN1, MBOAT7, PRRG2, NLRP2, MAMDC4, PLA2G2F, FXYD4, DAZL, BTBD16, CNKSR1, CTSH, FMO9P, GALNT1, SCCPDH, ITSN2, TRPV6, ECHDC2, IVL, KCNJ15,
LINC00308, ALS2CL, TMC7, STK36, ZNF223, TSIX, BICRA, FAM110C, CFAP44, GRHL3, CNGB1, ALOX15, USP31, TRAK1, TAF1C, REV1, ZNF331, PPM1N, ENTPD3, CMYA5, CAMK2G, MAST4, BLCAP, SCRIB, PSCA,
XIST, PPP2R2B, ACOXL, STK32A, CDK10, MIR3682, HOXA-AS2, CCDC17, KCNN4, CYP3A7, FABP4, AGAP11, VSIG2, CCDC142, AP1G2, PACS1, GSTM3, SEPTIN8, NIPAL4, RSKR, MUC20, ACTR3C, DACH2, CRAMP1, BRD8,
ACOX1, UPK2, SLITRK6, CROT, LOC389906, MKNK1, SLC44A3, ELF4, MAB21L3, EVPL, HOXA1, BICDL2, PCED1A, PLXNA2, ACOT11, MROH2A, USP40, ZNF234, SRSF11, SSH3, CLEC12A, SULT2A1, SPACA6, GDPD3, TP53TG1,
LOC284080, ZNF224, APOC1P1, SPG7, TMC4, AKT2, PADI3, CYP2J2, FXYD3, TRAV13-2, EDARADD, KATNIP, PROM2, PYGL, XGY2, SH3YL1, BRICD5, ABCD4, SRRM2, MMRN2, GOLGA8A, CAPNS2, ZNF341, ENGASE, PLEKHH3,
ARAP3, TEPSIN, EML2, UCP3, LY6D, USP6, ITPKC, CLDN23, BCAS1, GPLD1, TRIM62, ANKRD65, CENATAC, FAM174B, DTX4, LOC284837, ZNF362, SLC9A1, PRKD2, MICALL2, TNFAIP2, LYPD3, LOC100506358, SLC25A35, TMBIM1,
UBE2D1, ZNF211, DLEU2, ZNF133, PCED1B, ALOX12P2, VPS9D1, SAMD4B, LEAP2, GOLGA2P5, ARHGAP35, MSANTD2, ZNF337, MAOA, ZNF552, S100P, ALKBH6, LGALS8, PTPRM, TINAGL1, SMIM21, DDX60L, CCDC120, KAT2A, GJB6,
UPK1B, KANSL1-AS1, AFG3L1P, EPHB6, SIGLEC6, ZNF488, CAPN15, KIAA0753, SGSM2, AHSA2P, ZFHX3, CYP4B1, XPC, SCNN1G, ZBTB8B, NALCN, ARHGAP33, ANXA9, REEP4, TM7SF3, MAPK8IP3, SNRNP70, ZSCAN29, ATG9B, SYTL1,
YWHAB, FHIP2B, SERINC2, FAM13A, GLTP, ANXA10, MOB3C, GATA3, MIR205HG, OR2H2, ADHFE1, NOTCH1, CST4, CRCT1, ZNF83, KIFC3, ULK1, PADI4, SESTD1, TIGD2, TMEM51-AS1, RNF207, CHRNA4, MYO3B, RGL3,
SLC4A9, NUMBL, LYPD5, DOCK5

Low expression (231):
RABGAP1, GNAI2, RASSF1, IFRD2, RBM6, RBM5, DSTN, HYAL2, HEMK1, CUL3, TUSC2, IFT38, CYB561D2, COL2A1, H4C1, SYT12, LOC100505774, NDUFA7, CBX5, TMEM115, ADAMTS9-AS1, HNRNPDL, NPRL2, MNDA, MAPKAPK3,
ADAMTS9, OSTF1, KCNJ9, RRBP1, PYDC1, ERG, ABHD14B, SLC17A3, LELP1, GREM2, PLD6, HNRNPD, TMEM121B, F11, MICOS13, ATP6V1B1, LRRC3B, ACTC1, LSM4, KCTD6, FCER1A, SLAMF1, ALX3, CAPRIN1, SMIM7,
CCDC107, CA13, SPEM2, PSMD13, FIGLA, SNED1, UBA52, NAA80, SST, GADD45GIP1, GATA5, ABHD14A, CLTA, PARP6, LOC100130964, LOC283856, C22orf23, HELQ, ZBBX, JUND, CHGB, CIMIP4, LIN7C, PRPS1L1, ELAVL1,
THAP9, ZCCHC7, CARNMT1, ZNF385D, ZNF471, TNFSF4, H2BW2, MTHFD2L, ABRAXAS1, CPLX1, ENOPH1, TMPRSS15, SYNE3, RANBP3L, COPE, LSM7, SRBD1, SFR1, SDHAF4, DSG1, LOC100506354, UBE2R2, CNTLN, ATP8A2, LRRC4B,
GIPC2, C22orf31, WFDC10B, HNRNPA3P1, PF4, COPS4, TEKT2, IGHV3-72, H2AC17, SLC6A7, KCNC1, TRAV13-1, TBCC, KLF11, NR0B1, MT4, CSN2, CCT8L2, EPB42, BTLA, TG, BST1, PTP4A1, ARHGEF9, GNG3,
CARD8, CALU, P2RX3, TMEM272, PCDHAC1, NPY2R, HDIP1, MAGEB6, EIF3G, MAG, TRIL, SHE, NDUFB7, CHCHD3, KRTAP3-2, SAAL1, OSCAR, DHPS, TAL1, NDUFA13, CCDC184, DCD, TUBB6, WAPL, RBM3,
SERTM1, ACTL7B, COLGALT1, TAF10, SLC19A4P, ZCCHC13, TAFA5, LCN15, SLITRK2, BSND, H4C4, COQ2, NECAB1, PPBP, TIMM29, SMNDC1, UAP1, RPP14, TMSB10, H2BC17, PROP1, GK2, CXCL12, KLF13, CARTPT,
CYP2C18, UFM1, XPNPEP1, CHIT1, CRISP1, C3AR1, MYF6, SEC31A, OGFOD3, LDHC, VIRMA, SLC9A3, MESP1, MAP1S, DNAJB9, LOC100506082, NDUFS7, SNAPC3, HMGB4, SSR4, ODC1, TTYH2, SHOC2, TPGS1, NUCB2,
SLC51B, MED20, CHID1, RNF115, PRMT5-AS1, NKAIN3, APTX, PLA2G2E, PRM3, H2BC3, YRDC, APOBEC3D, API5, RAB3C, PGLYRP1, IL4, H2BC7, DENND5B, FAM47B, H2AP, TCF3, LOC283693, UBE2QL1, RB1CC1, SNAPC2,
LAMA1, SLC47A1, OR1A2, FLJ37035, CERK, CCL23
